# Nonossified fifth metatarsal

Organism: Homo sapiens
Source: Human Phenotype Ontology gene annotations

The presence of a fifth metatarsal bone that has not undergone ossification at an age when ossification is usually visible.

Genes with this phenotype in their diseases (1):
- FLNA (filamin A): otopalatodigital syndrome type 2 (OMIM:304120)

Identifier: HP:0008087
Parent terms: is a Abnormal metatarsal ossification
